# PMC11274826__F3

Organism: Homo sapiens
Source: Harmonizome dataset PFOCR Pathway Figure Associations 2024
Set type: pathway
Association: protein-pathway associations extracted from figures in published literature
Measurement: association by literature curation

OPN in the regulation of various signaling pathways (Pathway Figure Optical Character Recognition, )

Genes (10):
ATF4, BRAF, CDH1, CTNNB1, EGFR, HIF1A, MTOR, STAT3, ZEB1, ZEB2

Study: PMC11274826
Link: https://pfocr.wikipathways.org/figures/PMC11274826__F3.html
